Organism: Rattus norvegicus
Source: Alliance of Genome Resources disease annotations
Evidence codes: IEA electronic annotation

Associated genes (1):
- Gabrb3 (gamma-aminobutyric acid type A receptor subunit beta 3): implicated via orthology, IEA based on GABRB3 (Hsa); IEA based on gabrb3 (Dre)

Disease: developmental and epileptic encephalopathy 43
A developmental and epileptic encephalopathy characterized by onset in the first year of life of seizures, global developmental delay, and mild to moderate intellectual disability that has material basis in heterozygous mutation in the GABRB3 gene on chromosome 15q11.
Identifier: DOID:0080447
Synonyms: DEE43; early infantile epileptic encephalopathy 43; EIEE43
Parent terms: is a early infantile epileptic encephalopathy; is a autosomal dominant disease; is a developmental and epileptic encephalopathy
